GO term: negative regulation of neuroblast migration
Species: Mus musculus
Database: Gene Ontology annotations
Description: Any process that stops, prevents, or reduces the frequency, rate or extent of neuroblast migration.
Identifier: GO:0061855
Parent terms: is a negative regulation of cell migration; is a regulation of neuroblast migration
Regulates: negatively regulates neuroblast migration
Aspect: biological process
Evidence codes: ISO sequence orthology

Genes annotated directly (1):
- Abcc8 (ATP-binding cassette, sub-family C member 8): involved in, ISO
